Organism: Mus musculus
Source: Alliance of Genome Resources curated wild-type expression
Aspect: anatomical structure

Genes expressed here (5):
- Kdr (kinase insert domain protein receptor): (TS22, RNA in situ) PMID:9510027
- Ptprm (protein tyrosine phosphatase receptor type M): (TS26, RNA in situ) PMID:9510027; (TS22, RNA in situ) PMID:9510027
- Pecam1 (platelet/endothelial cell adhesion molecule 1): (TS20, immunohistochemistry) PMID:17129766; (TS15, immunohistochemistry) PMID:9137078
- Procr (protein C receptor, endothelial): (TS15, knock-in reporter) PMID:35587592
- Cav1 (caveolin 1, caveolae protein): (TS23, immunohistochemistry) PMID:11748292

Further genes annotated to more specific terms (17):
- Sgk1 (serum/glucocorticoid regulated kinase 1)
- Plin3 (perilipin 3)
- Adam12 (ADAM metallopeptidase domain 12)
- Thbd (thrombomodulin)
- Hmx2 (H6 homeobox 2)
- Foxo1 (forkhead box O1)
- Lpar4 (lysophosphatidic acid receptor 4)
- Itga6 (integrin alpha 6)
- Dock1 (dedicator of cytokinesis 1)
- Cxcr4 (C-X-C motif chemokine receptor 4)
- Hmx3 (H6 homeobox 3)
- Lyve1 (lymphatic vessel endothelial hyaluronan receptor 1)
- Dgkq (diacylglycerol kinase, theta)
- Gdnf (glial cell line derived neurotrophic factor)
- Pald1 (phosphatase domain containing, paladin 1)
- Adgrg6 (adhesion G protein-coupled receptor G6)
- Ntn4 (netrin 4)

Structure: alimentary system vascular element
Identifier: EMAPA:35994
Parent terms: is a vascular element; part of alimentary system
Child terms with annotated genes: pharyngeal region vascular element (1); foregut vascular element (1); foregut-midgut junction vascular element (2); hindgut diverticulum vascular element (1); midgut vascular element (7); esophageal region vascular element (1); pharynx vascular element (2); hindgut vascular element (1); esophagus vascular element (1); stomach vascular element (3); tongue vascular element (3); intestine vascular element (8)
